# PMC7924267-media-12.xlsx-PanCK down-Unnamed 0

Organism: Homo sapiens
Source: Enrichr library Rummagene signatures
Set type: gene sets mined from supplementary tables of open-access papers
Resource: https://rummagene.com/

Labelled down (172):
ADAM15, ADAMTS13, ARL2, ATP13A4, ATP1B1, BBC3, BCAM, BICRAL, BNIP3, C1QTNF4, C1R, C1S, CASP4, CASP5, CBFB, CCDC13, CD74, CD81, CDH13, CDK5RAP3, CEACAM1, CEACAM5, CEACAM6, CEACAM7, CHST5,
CHST6, CT47A1, CT47A10, CT47A11, CT47A12, CT47A2, CT47A3, CT47A4, CT47A5, CT47A6, CT47A7, CT47A8, CT47A9, CT47B1, CT47C1, CYP2A13, CYP2A6, CYP2A7, CYP4B1, DAPK3, DHFR, DHFR2, EEF2KMT, EFEMP1, EIF1AX,
EIF1AY, EPS8L2, FAM86B1, FAM86B2, FOXD4, FOXD4L1, FOXD4L3, FOXD4L4, FOXD4L5, FOXD4L6, GAK, GAS6, GCK, GJA1, GJA3, GNB1, GSN, H1-0, H2AC25, HLA-DQB1, HLA-DQB2, HLA-DRA, HLA-DRB1, HLA-DRB3, HLA-DRB4,
HLA-DRB5, HOXB8, HSPB8, HTR2A, IL4I1, INHBB, KANK3, KDM4B, KLRD1, KRTAP9-2, KRTAP9-3, KRTAP9-4, KRTAP9-6, KRTAP9-7, KRTAP9-8, KRTAP9-9, LAMA5, LMO7, LRP11, LUM, LYRM2, MAZ, MIA, MKNK2, MLYCD,
MNX1, MORF4L1, NDRG1, NFYA, NT5C1B, NT5C1B-RDH14, NUPR1, OBP2A, OBP2B, PALD1, PCGF2, PDZK1IP1, PGRMC2, PHLDB2, PLEKHN1, PON2, PRELID3B, PRMT8, PRODH, PSG1, PSG3, PSG4, PSG6, PSG7, PSG8,
PSG9, PTK6, RCHY1, RNASE1, RNF181, RPS27L, RPS4X, SACK1H, SARDH, SARS1, SCG3, SEC22B, SEMA6C, SERPING1, SERPINH1, SFXN3, SHD, SIRT6, SLC16A3, SLC2A14, SLC2A3, SNRPC, SOX2, SOX4, SPATA13,
SPTBN4, STC2, SUN2, TBC1D10B, TBC1D2, TFF1, TMA7, TMA7B, TMEM106C, TMEM50B, TTC33, TTPA, TXNRD2, VEGFA, YARS1, YBX3, YPEL2, ZGLP1, ZNF346, ZNF493, ZNF600, ZNF880

Study: PMC7924267
